Organism: Homo sapiens
Source: Harmonizome dataset GO Biological Process Annotations 2025
Set type: biological process
Association: gene-biological process associations from curated gene annotations
Measurement: association by literature curation

Genes (25):
- ROCK2 (Rho associated coiled-coil containing protein kinase 2)
- LYNX1 (Ly6/neurotoxin 1)
- CHRNA5 (cholinergic receptor nicotinic alpha 5 subunit)
- CHRNB4 (cholinergic receptor nicotinic beta 4 subunit)
- CHRM3 (cholinergic receptor muscarinic 3)
- CHRNB2 (cholinergic receptor nicotinic beta 2 subunit)
- CHRNA6 (cholinergic receptor nicotinic alpha 6 subunit)
- LYPD1 (LY6/PLAUR domain containing 1)
- CHRNG (cholinergic receptor nicotinic gamma subunit)
- LY6G6F (lymphocyte antigen 6 family member G6F)
- ATP2B4 (ATPase plasma membrane Ca2+ transporting 4)
- CHRNB1 (cholinergic receptor nicotinic beta 1 subunit)
- CHRFAM7A (CHRNA7 (exons 5-10) and FAM7A (exons A-E) fusion)
- CHRNA4 (cholinergic receptor nicotinic alpha 4 subunit)
- LY6H (lymphocyte antigen 6 family member H)
- CHRNA3 (cholinergic receptor nicotinic alpha 3 subunit)
- CHRNA1 (cholinergic receptor nicotinic alpha 1 subunit)
- SLURP2 (secreted LY6/PLAUR domain containing 2)
- LY6E (lymphocyte antigen 6 family member E)
- CHRND (cholinergic receptor nicotinic delta subunit)
- CHRNE (cholinergic receptor nicotinic epsilon subunit)
- CHRNA2 (cholinergic receptor nicotinic alpha 2 subunit)
- PSCA (prostate stem cell antigen)
- CHRNB3 (cholinergic receptor nicotinic beta 3 subunit)
- LY6S (lymphocyte antigen 6 family member S)

Gene set: cellular response to acetylcholine
Link: http://amigo.geneontology.org/amigo/term/GO:1905145
